T2vsT1 up, dataset: f25a9451d4d46f5ccef327d32efc188f
Homo sapiens, Enrichr library Enrichr Users Contributed Lists 2020

Set type: gene lists contributed by users
Resource: https://maayanlab.cloud/Enrichr

Genes (22):
ATOX1, AVPI1, BOLA1, CCDC142, CCDC32, CENPV, DHPS, DPM3, ENPP1, FABP9, FXYD3, GRID2, HFE, LAMTOR1, LRRN1, NDUFB7, NPY1R, P2RX4, PGLYRP1, RPA3, SMIM8, TIMP1
